Disease: pontocerebellar hypoplasia type 13
Species: Rattus norvegicus
Database: Alliance of Genome Resources disease annotations
Description: A pontocerebellar hypoplasia characterized by global developmental delay, impaired intellectual development with absent speech, microcephaly, and progressive atrophy of the cerebellar vermis and brainstem that has material basis in homozygous or compound heterozygous mutation in the VPS51 gene on chromosome 11q13.1.
Identifier: DOID:0112332
Synonyms: PCH13; VPS51-related condition
Parent terms: is a autosomal recessive disease; is a pontocerebellar hypoplasia
Evidence codes: IEA electronic annotation

Associated genes (1):
- Vps51 (VPS51 subunit of GARP complex): implicated via orthology, IEA based on VPS51 (Hsa)
